intertectal commissure
Danio rerio, ZFIN single-gene phenotypes, by affected structure or process

CNS white matter (commissure) that runs between the optic tectal hemispheres.

Identifier: ZFA:0000684
Parent terms: is a white matter; part of optic tectum
Aspect: zebrafish anatomy

Genes whose perturbation gives this phenotype (6):
- tmem260 (transmembrane protein 260): (neuron decreased amount) WT + MO1-tmem260 ZDB-PUB-170321-3; (neuron decreased amount) WT + CRISPR2-tmem260 + CRISPR3-tmem260 ZDB-PUB-170321-3
- trappc9 (trafficking protein particle complex subunit 9): (axon decreased distribution) trappc9<scu303/scu303> (AB) ZDB-PUB-230707-40; (axon decreased amount) trappc9<scu307/scu307> (AB) ZDB-PUB-230707-40; (axon decreased amount) trappc9<scu303/scu303> (AB) ZDB-PUB-230707-40; 18 more
- spout1 (SPOUT domain containing methyltransferase 1): (axon decreased amount) spout1<nu206/nu206> ZDB-PUB-250218-11
- strn3 (striatin, calmodulin binding protein 3): (axon extension decreased process quality) strn3<pc45/pc45> (TU) ZDB-PUB-220624-17
- chd1l (chromodomain helicase DNA binding protein 1 like): (axon decreased amount) chd1l<sa14029/+> (AB, TL) ZDB-PUB-240731-4; (axon decreased distribution) chd1l<sa14029/+> (AB, TL) ZDB-PUB-240731-4
- rnf170 (ring finger protein 170): (axon extension decreased occurrence) WT + MO3-rnf170 ZDB-PUB-191023-7; (axon extension decreased occurrence) WT + MO4-rnf170 ZDB-PUB-191023-7
